# THRA (thyroid hormone receptor alpha)

Organism: Homo sapiens
Source: ChEA3 tissue library, colon
Content: genes co-expressed with the factor in samples of this tissue

Co-expressed genes (300):
ZNF219, DAB2IP, ABL1, SCMH1, PPP1R12C, TLE5, SNX33, RERE, LRP5, CBX7, CTSF, ADD1, ZNF358, AKAP1, CIRBP, NUMA1, PFKL, NCK2, ARHGEF25, RNF112, MGAT4B, ESRRA, CTDSP2, FOXO4, MYL6,
MINK1, CRAT, NBL1, ACVR1B, CPNE2, ZDHHC7, ITPK1, DMPK, BCL2L2, MXD4, SLC25A23, ARHGEF37, VTI1B, LRIG1, ARHGEF10L, REPIN1, GNA11, CHD3, AOC3, ZNF768, VPS26B, MYO1C, TLE1, HACL2, RAB5B,
PHF2, NYNRIN, NUDT16, RUSF1, BTBD2, WDTC1, FYCO1, FHL1, NCOR2, NOP53, SMTN, CAMK2G, ZNF703, PTPN21, DCAF5, TEF, CALCOCO1, SPRY2, CPXM2, FBXW4, SEPHS2, TSC2, CD81, TOM1L2, ARHGEF11,
TEAD3, ATN1, VPS51, AP2A2, MAST2, ERBB2, MATN2, MOB2, ADCY6, PKDCC, RABL6, FBXW5, MLXIP, TBC1D9B, SDF4, PTPRA, PLXNB3, KIF1C, GRIK5, ADCY5, GRIK3, LTBP4, HYI, RAMP1, GRAMD4,
KAT8, CHMP4B, DVL3, MYH11, DES, FAM171A1, GAS6, PSD, PRIMA1, PSKH1, CDC42EP4, TPCN1, TMEM94, IHH, PLXNB1, SPEG, TGFB1I1, NRARP, TMEM129, IL17RC, ATP1A2, INPPL1, ZBTB47, C7, FXYD6,
EVI5L, SRC, FBLN1, PACS2, TLE2, GTPBP6, NPTX1, NEURL1B, TAGLN, PLEKHA6, SLC22A23, ACADS, CACNA1H, ACACB, SLC26A10P, ERGIC1, MYO1D, HNRNPUL2-BSCL2, NHSL3, GSTK1, H6PD, MMP15, RETREG2, DCTN2, RXRA,
STIM1, ABR, GGT7, FGFR2, UCK1, RAB11FIP3, DTX4, MYL9, HLF, STX4, NFIX, ALKBH7, CHMP3, SMPD3, EPHX2, ENGASE, PTH1R, NFE2L1, CAPN5, HNRNPUL2, ST14, DTX3, CAMTA2, PTGFRN, LIMS2,
PTPRF, GAK, PPP1R14A, TMEM8B, AL513122.2, KCNQ1, ARHGAP6, POPDC2, RP11-343C2.11, HADHA, NEO1, PPP3CB, AGPAT3, SSBP3, GSN, CORO1B, TPRG1L, BECN1, TNRC18, KCTD10, PKIG, MARVELD1, PACSIN2, AMN, ACP2,
GBA2, ACTG2, HMCN2, RAPGEFL1, TMEM35A, UBE3B, PDZRN3, SRF, MFN2, SH3PXD2A, KIAA2013, EPN1, OSBPL5, MT-CO3, SORBS3, SLC9A1, PGAP6, MT-CYB, GLYR1, GNAO1, CNOT12, FAM219B, SEMA4C, IL11RA, NR2F6,
MT-ND1, SAP30L, USP19, FLII, FLOT1, RBPMS2, DAGLA, INPP5A, NGB, DGKQ, TRPM4, CENPB, AGFG2, COQ8A, BRPF3, TMT1A, TNS2, RNPEPL1, DNM2, CPT1A, A2M, CDX1, FCSK, HTRA1, WDR1,
OPTN, BEND5, ITGA7, PGM5, ARHGAP44, GOLGA1, LARGE1, PRDX5, MYLK, MAP3K11, STK11, SLC38A10, ATP1A1, DGCR2, CYP27A1, SEMA4G, MAP7D1, ZBED1, PDZRN4, CC2D1A, DCAF8, INF2, COL6A2, KANK2, TRAK1,
FOXP4, SACK1E, KLC4, ANKRD9, TSPAN15, MAF1, FLNC, RAP1A, SLC39A5, HSPB8, WSCD1, WLS, MT-CO1, PHLDB1, C1orf115, PRR12, SNX21, MLLT6, C6orf89, EEIG1, GALNT12, WASHC2C, C1orf21, CLSTN1, EHBP1L1
